# external nares atresia

Organism: Mus musculus
Source: Mouse Genome Informatics, Mammalian Phenotype annotations of single-gene genotypes

congenital blockage, fusion, or absence of the normal anterior openings to the nasal cavity; the naris may be closed by membrane, cartilage or, rarely, bone

Genes whose perturbation gives this phenotype (1):
- sho (shorthead): sho/sho PMID:13893329

Identifier: MP:0013788
Synonyms: anterior nares atresia; nostril atresia
Parent terms: is a abnormal external nares morphology
